anterograde axonal protein transport
Bos taurus, Gene Ontology annotations

The directed movement of proteins along microtubules from the cell body toward the cell periphery in nerve cell axons.

Identifier: GO:0099641
Parent terms: is a anterograde axonal transport; is a axo-dendritic protein transport; is a protein localization to presynapse
Child terms with annotated genes: anterograde axonal transport of neurotransmitter receptor complex (1)
Aspect: biological process
Evidence codes: IEA electronic annotation; ISS sequence or structural similarity

Genes annotated directly (4):
- MAP1A (microtubule associated protein 1A): involved in, IEA
- HSPB1 (heat shock protein family B (small) member 1): involved in, ISS; IEA
- RAB27B (RAB27B, member RAS oncogene family): involved in, ISS
- DLG2 (discs large MAGUK scaffold protein 2): involved in, IEA

Further genes annotated to more specific terms (1):
NETO1
